Smooth muscle cell, Epithelium, Lung Carcinoid
Homo sapiens, CellMarker 2.0

Cell Ontology: CL:0000192
Papers: The single-cell transcriptional landscape of lung carcinoid tumors. International journal of cancer 2022 (PMID 35262195)
Tissue: Epithelium
Condition: Lung Carcinoid

Marker genes (3):
- ACTA2 (actin alpha 2, smooth muscle): experiment (PMID 35262195)
- COX4I2 (cytochrome c oxidase subunit 4I2): experiment (PMID 35262195)
- PDGRB: experiment (PMID 35262195)
